Transcription factor: MEIS1 (Meis homeobox 1)
Species: Homo sapiens
Database: TransmiR v3, literature

Activated microRNAs (2):
- hsa-mir-196b: feedback loop; PMID 24334453
- hsa-mir-21: PMID 24334453

Repressed microRNAs (1):
- hsa-mir-425: K562, ChIP, Luciferase reporter assay; PMID 32552939
